Organism: Homo sapiens
Source: Alliance of Genome Resources disease annotations
Evidence codes: IAGP association of genotype and phenotype

Associated genes (1):
- FLVCR1 (FLVCR choline and heme transporter 1): implicated, IAGP

Disease: retinopathy-sensory neuropathy syndrome
A syndrome characterized by progressive visual impairment due to retinopathy (usually retinitis pigmentosa) and progressive sensory neuropathy resulting in distal sensory loss of various modalities (vibration, proprioception, pain) that has material basis inhomozygous or compound heterozygous mutation in the FLVCR1 gene on chromosome 1q32.
Identifier: DOID:0061157
Synonyms: AXPC1; PCARP; POSTERIOR COLUMN ATAXIA-RETINITIS PIGMENTOSA SYNDROME; posterior column ataxia with retinitis pigmentosa; RETSNS
Parent terms: is a autosomal recessive disease; is a retinitis pigmentosa; is a syndrome; is a Ataxia
